Organism: Homo sapiens
Source: DisGeNET, all sources
Class: Cell or Molecular Dysfunction

Score 0.1 to 0.3 (11):
ABCC6, ENPP1, SCN9A, SCN10A, STIM1, SCN11A, PTPN22, NLRC4, FERMT3, ORAI1, NLRP3

Disease: Abnormal platelets
UMLS: C0151854
